3'-phosphoadenosine 5'-phosphosulfate transmembrane transporter activity
Mus musculus, Gene Ontology annotations

Enables the transfer of 3'-phosphoadenosine 5'-phosphosulfate, a naturally occurring mixed anhydride synthesized from adenosine 5'-phosphosulfate, from one side of a membrane to the other.

Identifier: GO:0046964
Synonyms: 3'-phosphoadenosine 5'-phosphosulphate transporter activity; adenosine 3'-phosphate 5'-phosphosulfate transmembrane transporter activity; PAPS transporter activity
Parent terms: is a adenine nucleotide transmembrane transporter activity; is a purine ribonucleotide transmembrane transporter activity; is a sulfur compound transmembrane transporter activity
Aspect: molecular function
Evidence codes: IBA biological aspect of ancestor; IDA direct assay; IEA electronic annotation; ISO sequence orthology

Genes annotated directly (2):
- Slc35b2 (solute carrier family 35, member B2): enables, IDA (occurs in Golgi membrane; has target start location cytosol; has target end location Golgi lumen) PMID:20011239; IDA PMID:20011239; IBA; IEA; 1 more
- Slc35b3 (solute carrier family 35, member B3): enables, IDA (occurs in Golgi membrane; has target start location cytosol; has target end location Golgi lumen) PMID:20011239; IDA PMID:20011239; IBA; ISO
